Organism: Homo sapiens
Source: Harmonizome dataset DisGeNET Gene-Disease Associations
Set type: disease
Association: gene-disease associations curated from genetic association studies
Measurement: genetic association by data aggregation from genome-wide association and other genetic association studies

Genes (7):
- HLA-DRB1 (major histocompatibility complex, class II, DR beta 1)
- COX8A (cytochrome c oxidase subunit 8A)
- VWF (von Willebrand factor)
- F8 (coagulation factor VIII)
- OBI1 (ORC ubiquitin ligase 1)
- F2 (coagulation factor II, thrombin)
- CTLA4 (cytotoxic T-lymphocyte associated protein 4)

Gene set: Acquired Haemophilia
Link: https://www.disgenet.org/browser/0/1/0/C1096116
